GO term: glutathione gamma-glutamate hydrolase
Species: Saccharomyces cerevisiae S288C
Database: Gene Ontology annotations
Description: Catalysis of the reaction: glutathione + H2O = L-cysteinylglycine + L-glutamate.
Identifier: GO:0036374
Synonyms: glutathione hydrolase activity
Parent terms: is a omega peptidase activity; is a threonine-type peptidase activity
Aspect: molecular function
Evidence codes: IBA biological aspect of ancestor; IDA direct assay; IEA electronic annotation; IMP mutant phenotype; RCA reviewed computational analysis

Genes annotated directly (3):
- DUG2 (glutamine amidotransferase subunit DUG2): contributes to, IDA PMID:22277648
- DUG3 (glutamine amidotransferase subunit DUG3): contributes to, IDA PMID:22277648
- ECM38 (gamma-glutamyltransferase): enables, IMP PMID:11672438; IEA; IBA; RCA (part of glutathione metabolic process; occurs in cytosol; has input glutathionate(1-); has input proteinogenic amino acid; has output L-cysteinylglycine zwitterion)

Complexes and other annotated entities (1):
- Glutathione hydrolase complex: enables, IDA PMID:22277648
